Curated Gene Ontology annotations of one organism
Evidence codes: ISS sequence or structural similarity

11-cis retinal binding (molecular function, GO:0005502)
- RHO (Rhodopsin): enables, ISS

G protein-coupled photoreceptor activity (molecular function, GO:0008020)
- RHO: enables, ISS

NADH dehydrogenase (ubiquinone) activity (molecular function, GO:0008137)
- MT-ND4L (NADH-ubiquinone oxidoreductase chain 4L): enables, ISS

G protein-coupled opsin signaling pathway (biological process, GO:0016056)
- RHO: involved in, ISS

absorption of visible light (biological process, GO:0016038)
- RHO: involved in, ISS

phototransduction, visible light (biological process, GO:0007603)
- RHO: involved in, ISS

transducin-mediated opsin signaling pathway (biological process, GO:0141190)
- RHO: involved in, ISS

cytoplasm (cellular component, GO:0005737)
- SRY (Sex-determining region Y protein): located in, ISS

membrane (cellular component, GO:0016020)
- RHO: located in, ISS

mitochondrial inner membrane (cellular component, GO:0005743)
- MT-ND4L: located in, ISS
- MT-CYB (Cytochrome b): located in, ISS

nuclear speck (cellular component, GO:0016607)
- SRY: located in, ISS

nucleus (cellular component, GO:0005634)
- SRY: located in, ISS

photoreceptor disc membrane (cellular component, GO:0097381)
- RHO: located in, ISS

photoreceptor inner segment membrane (cellular component, GO:0060342)
- RHO: located in, ISS

photoreceptor outer segment membrane (cellular component, GO:0042622)
- RHO: located in, ISS

plasma membrane (cellular component, GO:0005886)
- RHO: located in, ISS

respiratory chain complex I (cellular component, GO:0045271)
- MT-ND4L: part of, ISS

Organism: Phoca groenlandica
